Organism: Mus musculus
Source: MSigDB 2026.2.Mm, Mammalian Phenotype Ontology

Members (5):
Ank, Enpp1, Ids, Il6st, Lpin1

Set: MP_DECREASED_JOINT_MOBILITY
reduced ability to move joints in a full range of motion and with ease
Exact source: MP:0030863
